Organism: Bos taurus
Source: Gene Ontology annotations
Aspect: biological process
Evidence codes: IEA electronic annotation

Genes annotated directly (1):
- RIPK3 (receptor interacting serine/threonine kinase 3): involved in, IEA

Further genes annotated to more specific terms (24):
- AGER (advanced glycosylation end-product specific receptor)
- IGF2 (insulin like growth factor 2)
- LAPTM5 (lysosomal protein transmembrane 5)
- IL2RA (interleukin 2 receptor subunit alpha)
- PRKAR1A (protein kinase cAMP-dependent type I regulatory subunit alpha)
- HHLA2 (HHLA2 member of B7 family)
- PPP3CA (protein phosphatase 3 catalytic subunit alpha)
- CD274 (CD274 molecule)
- IL12A (interleukin 12A)
- TMIGD2 (transmembrane and immunoglobulin domain containing 2)
- IGFBP2 (insulin like growth factor binding protein 2)
- STAT5B (signal transducer and activator of transcription 5B)
- IGF1 (insulin like growth factor 1)
- IL12B (interleukin 12B)
- PYCARD (PYD and CARD domain containing)
- SCRIB (scribble planar cell polarity protein)
- IL23A (interleukin 23 subunit alpha)
- RC3H1 (ring finger and CCCH-type domains 1)
- ICOSLG (inducible T cell costimulator ligand)
- IL12RB1 (interleukin 12 receptor subunit beta 1)
- FADD (Fas associated via death domain)
- TNFSF9 (TNF superfamily member 9)
- PDCD1LG2 (programmed cell death 1 ligand 2)
- STAT5A (signal transducer and activator of transcription 5A)

GO term: regulation of activated T cell proliferation
Any process that modulates the frequency, rate or extent of activated T cell proliferation.
Identifier: GO:0046006
Synonyms: regulation of activated T lymphocyte proliferation; regulation of activated T-cell proliferation; regulation of activated T-lymphocyte proliferation
Parent terms: is a regulation of T cell proliferation
Regulates: regulates activated T cell proliferation
Child terms with annotated genes: positive regulation of activated T cell proliferation (18); negative regulation of activated T cell proliferation (6)
